Compound: THERAPEUTIC CORTICOSTEROID
Species: Homo sapiens
Database: DGIdb

Targets (41):
- ABCB1 (ATP binding cassette subfamily B member 1): PharmGKB
- ACOT7 (acyl-CoA thioesterase 7): PharmGKB
- ACP1 (acid phosphatase 1): PharmGKB
- ADAM33 (ADAM metallopeptidase domain 33): PharmGKB
- ADORA2A (adenosine A2a receptor): PharmGKB
- AFP (alpha fetoprotein): NCI
- ANKRD30B (ankyrin repeat domain 30B): PharmGKB
- ANXA1 (annexin A1): NCI
- APOBEC3B (apolipoprotein B mRNA editing enzyme catalytic subunit 3B): PharmGKB
- APOE (apolipoprotein E): NCI
- BTF3P11 (basic transcription factor 3 pseudogene 11): NCI
- CARTPT (CART prepropeptide): NCI
- CCL7 (C-C motif chemokine ligand 7): NCI
- CCN2 (cellular communication network factor 2): NCI
- CGA (glycoprotein hormones, alpha polypeptide): NCI
- CGB5 (chorionic gonadotropin subunit beta 5): NCI
- CYP1A2 (cytochrome P450 family 1 subfamily A member 2): NCI
- DTNBP1 (dystrobrevin binding protein 1): PharmGKB
- FCER2 (Fc epsilon receptor II): PharmGKB
- FGF2 (fibroblast growth factor 2): NCI
- FKBP5 (FKBP prolyl isomerase 5): PharmGKB
- FOLH1 (folate hydrolase 1): NCI
- G6PD (glucose-6-phosphate dehydrogenase): NCI
- HDAC1 (histone deacetylase 1): PharmGKB
- IL18 (interleukin 18): NCI
- IL1R1 (interleukin 1 receptor type 1): NCI
- ITPA (inosine triphosphatase): PharmGKB
- KCNN1 (potassium calcium-activated channel subfamily N member 1): PharmGKB
- KL (klotho): PharmGKB
- LHFPL3 (LHFPL tetraspan subfamily member 3): PharmGKB
- LHX2 (LIM homeobox 2): PharmGKB
- ME3 (malic enzyme 3): PharmGKB
- NOS1 (nitric oxide synthase 1): NCI
- NR1I2 (nuclear receptor subfamily 1 group I member 2): PharmGKB
- RPS19 (ribosomal protein S19): NCI
- SDHB (succinate dehydrogenase complex iron sulfur subunit B): NCI
- ST13 (ST13 Hsp70 interacting protein): PharmGKB
- TAAR6 (trace amine associated receptor 6): PharmGKB
- TBX21 (T-box transcription factor 21): PharmGKB
- TRDN (triadin): PharmGKB
- TSC22D3 (TSC22 domain family member 3): NCI
